Organism: Schizosaccharomyces pombe
Source: Gene Ontology annotations
Aspect: biological process
Evidence codes: IBA biological aspect of ancestor; IEA electronic annotation

Genes annotated directly (2):
- naf1: involved in, IEA; IBA
- shq1: involved in, IEA; IBA

GO term: box H/ACA snoRNP assembly
The aggregation, arrangement and bonding together of proteins and a box H/ACA snoRNA to form a box H/ACA small nucleolar ribonucleoprotein (snoRNP) complex.
Identifier: GO:0000493
Synonyms: box H/ACA small nucleolar ribonucleoprotein complex assembly
Parent terms: is a small nucleolar ribonucleoprotein complex assembly
